# regulation of blood-brain barrier permeability (GO:1905603)

Organism: Rattus norvegicus
Source: miEAA, GO Annotations indirect mature

microRNAs (8):
- rno-miR-192-5p
- rno-miR-215
- rno-miR-200b-3p
- rno-miR-429
- rno-miR-200a-3p
- rno-miR-200c-3p
- rno-miR-141-3p
- rno-miR-9a-5p
